MITF (melanocyte inducing transcription factor)
Homo sapiens, ChEA3 tissue library, brain

Content: genes co-expressed with the factor in samples of this tissue

Co-expressed genes (300):
PMEL, DCT, TYRP1, TYR, ERICH5, GCGR, SLC7A8, OC90, TRPM1, RP11-240B13.2, SERPINF1, RP11-955H22.4, ZSCAN5C, CTC-422A18.1, OR56B1, GJA1, SFRP5, EFNA5, OR2AG1, PLD1, HSD17B2, DOCK5, ADORA2BP1, PGM5, PADI1,
CPQ, FNIP1, DMKN, FRYL, P2RX2, RP11-57G22.1, MAN2A1, SLC44A1, MTND1P34, HOMER2, STXBP2, XAGE1B, TBC1D8, INPP4B, RGS9BP, ERBIN, GPNMB, VCPIP1, SPRR2F, EIF4E, CRYGN, XAGE1A, DST, CD164, TRPM3,
CYB5R2, RP11-175I17.6, GUCY2EP, SESN3, PCDH9, NEDD4, PTPRC, ZFYVE16, PRSS33, ABCA4, PHC3, DEFB108C, SHISA2, ASPA, ANLN, VPS13C, ARAP2, ERMP1, HERC4, TRBV10-2, SLCO1B3, GPRC5A, MBNL1, CFLAR, MAP4K5,
TPD52L1, SEC22B, ADD3, NEK7, RGPD6, ATP10B, ANKRD36BP2, DLG1, PPP1R9A, DNAJC10, DOCK10, ITGAV, TFPI, ZSCAN30, GADL1, CLN5, AP000769.1, HBS1L, STT3A, IBTK, IL1RAPL1, MAMDC2, TMEM41B, NR3C1, SNX13,
PDE1C, FER1L4, GJA10, SEPTIN7, LCNL1, MCFD2, SAR1B, TTN, SULT1B1, PCMTD1, ARHGAP15, MORC4, SECISBP2L, BLOC1S6, FLRT2, KLHL24, SCARB2, SYNE3, SUB1P2, ERVW-1, GLG1, TCAF2, CSNK1A1, XAF1, MFRP,
FBXO15, ARHGAP5, TNIK, ABHD2, KPNA5, FOLR1, ADAM10, PIKFYVE, JMY, FRK, LAMP2, AKR1B15, PDS5B, CYLD, DZIP3, DMD, TOM1L1, CCDC91, ZBTB38, FAM241A, RPAP2, STRN3, KIF13B, SNX18P3, RP11-404G16.2,
SH3GL3, CTTN, SERINC5, PGGHG, POTED, BIRC6, CLCN3, NAPG, TIMP3, ANKRD12, ABCA9, DEFB104B, RABGAP1L, LMO7, SBNO1, RP11-153M7.3, SLC16A7, GCC2, ABCA6, AL023806.1, PTPRM, CCDC88A, RIPPLY1, TSC22D2, ICAM1,
UBR2, CCPG1, UBAP1L, PXK, TMEM45A, HECTD1, TBC1D8B, KCNE4, MED12L, CTB-102L5.4, TMEM33, ASTN2, UGT8, IQGAP1, CLEC19A, WDPCP, ADAM32, MACF1, VPS41, FMO5, CYSLTR1, OR10A5, HTN1, MFAP3L, RP11-108N13.1,
ENPP2, SDCBP, PLOD2, JMJD1C, CTNNA3, RB1CC1, GLDN, REV3L, NFAT5, KYNU, ARHGAP24, SFT2D2, MYORG, CRIM1, P4HA1, RAD50, RP11-9J18.1, SLC12A2, HTN3, ZZZ3, PDE8A, PFKFB2, JAK2, SZT2, FMNL2,
SPDYE15, UHMK1, CDC42BPA, CLOCK, DNAH6, PPP6R3, APOL4, GOLGB1, MIPOL1, ANKIB1, LRRC7, LDHAL6CP, STAT2, CCDC144A, HOOK1, CTSL, ALPK1, PPFIBP2, EPB41L2, EPPIN, ABCC9, SEMA3A, RNF217, EMC2, PIP4K2A,
CGNL1, ASPH, PEAK1, TMEM212, CCDC125, RP11-472I20.6, MCTP1, ACOT11, MBNL2, AL162151.3, SLK, TIGD1, ANKRD36, ABCA5, LRRTM4, RP11-404P21.9, CH17-264B6.4, IGFL4, HIBCH, TMED8, CHD9, TMEM245, ATM, TTLL7, SLC2A5,
B4GALNT2, FAM228B, ZNF106, CPEB4, BCAS3, TPH2, TRPM7, PLEKHG4, CNTN3, PTK2, LMAN1, LIM2, EHBP1, UGGT2, LRBA, ATP9B, PDE6B, DEFB104A, MCTP2, TOGARAM1, OPHN1, CLDND1, SAMD12, MYLK3, AC008072.1
